cell wall organization
Candida parapsilosis CDC317, Gene Ontology annotations

A process that results in the assembly, arrangement of constituent parts, or disassembly of the cell wall, the rigid or semi-rigid envelope lying outside the cell membrane of plant, fungal and most prokaryotic cells, maintaining their shape and protecting them from osmotic lysis.

Identifier: GO:0071555
Synonyms: cell wall organisation; cell wall organisation in other organism; cell wall organization at cellular level; cell wall organization in other organism; cellular cell wall organisation; cellular cell wall organization
Parent terms: is a external encapsulating structure organization; is a cell wall organization or biogenesis
Child terms with annotated genes: fungal-type cell wall organization (10); cell wall disassembly (4)
Aspect: biological process
Evidence codes: IEA electronic annotation

Genes annotated directly (2):
- CRH11 (transglycosylase): acts upstream of or within, IEA
- UTR2 (Utr2p): acts upstream of or within, IEA

Further genes annotated to more specific terms (10):
- CAS5 (Cas5p)
- ENG1 (endo-1,3(4)-beta-glucanase)
- PGA1 (Pga1p)
- KRE1 (Kre1p)
- ACF2 (Acf2p)
- XOG1 (glucan 1,3-beta-glucosidase)
- HAC1 (transcription factor)
- VAN1 (Van1p)
- PMR1 (Ca(2+)/Mn(2+)-transporting P-type ATPase)
- CPAR2_700340 (17-beta-hydroxysteroid dehydrogenase-like protein)
